# KIF26A

Organism: Homo sapiens
Source: miEAA, miRTarBase mature

microRNAs (6):
hsa-miR-6887-3p, hsa-miR-3943, hsa-miR-124-3p, hsa-miR-1470, hsa-miR-5196-3p, hsa-miR-6749-3p
